GOBP_NEGATIVE_REGULATION_OF_T_HELPER_17_TYPE_IMMUNE_RESPONSE
Mus musculus, MSigDB 2026.2.Mm, GO biological process

negative regulation of T-helper 17 type immune response

Exact source: GO:2000317

Members (18):
- Ascl2 (achaete-scute family bHLH transcription factor 2)
- Cd69 (CD69 antigen)
- Foxp3 (forkhead box P3)
- Il2 (interleukin 2)
- Il27ra (interleukin 27 receptor, alpha)
- Il4 (interleukin 4)
- Jak3 (Janus kinase 3)
- Lgals1 (lectin, galactose binding, soluble 1)
- Loxl3 (lysyl oxidase-like 3)
- Pf4 (platelet factor 4)
- Rc3h1 (RING CCCH (C3H) domains 1)
- Rc3h2 (ring finger and CCCH-type zinc finger domains 2)
- Smad7 (SMAD family member 7)
- Stat5a (signal transducer and activator of transcription 5A)
- Tbx21 (T-box 21)
- Tnfsf18 (tumor necrosis factor (ligand) superfamily, member 18)
- Zbtb7b (zinc finger and BTB domain containing 7B)
- Zc3h12a (zinc finger CCCH type containing 12A)
